Organism: Xenopus laevis
Source: Alliance of Genome Resources disease annotations
Evidence codes: IEA electronic annotation

Associated genes (8):
- f2.L (coagulation factor II, thrombin L homeolog): marker via orthology, IEA based on F2 (Hsa)
- f2.S (coagulation factor II, thrombin S homeolog): marker via orthology, IEA based on F2 (Hsa)
- igf1r.L (insulin like growth factor 1 receptor L homeolog): implicated via orthology, IEA based on IGF1R (Hsa)
- igf1r.S (insulin like growth factor 1 receptor S homeolog): implicated via orthology, IEA based on IGF1R (Hsa)
- mthfr.L (methylenetetrahydrofolate reductase (NAD(P)H) L homeolog): implicated via orthology, IEA based on MTHFR (Hsa)
- mthfr.S (methylenetetrahydrofolate reductase (NAD(P)H) S homeolog): implicated via orthology, IEA based on MTHFR (Hsa)
- serpine1.L (serpin peptidase inhibitor, clade E (nexin, plasminogen activator inhibitor type 1), member 1 L homeolog): implicated via orthology, IEA based on SERPINE1 (Hsa)
- serpine1.S (serpin peptidase inhibitor, clade E (nexin, plasminogen activator inhibitor type 1), member 1 S homeolog): implicated via orthology, IEA based on SERPINE1 (Hsa)

Disease: portal vein thrombosis
A hepatic vascular disease that is characterized by a blood clot that forms within the hepatic portal vein.
Identifier: DOID:11695
Parent terms: is a hepatic vascular disease; is a Venous Thrombosis
